Tcf12 (transcription factor 12) (part 4 of 5)
Mus musculus, TFLink, small- and large-scale evidence

Targets, continued:
Qtgal, Smim14, Chsy1, Ube2f, Efcab8, Cfap53, Rpgrip1, Dennd11, Gtf2a1, Efhc1, Lrrn1, Cacna2d3, Kat14, Plod3, Tent5c, Pthlh, Sass6, Med20, Dnajc19, Zfp213, Mettl5, Adamts19, Sec63, Pgm2, Dcaf13,
Tyms, Trmt5, Acsm3, Mrpl42, Atp6v0a1, Zfp958, Hhla1, Coq4, Rogdi, Map4k1, Mpz, Dock3, Setd2, Pex7, Las1l, Wfdc3, Dhx38, Nrg1, Mitf, Ppp1r12c, Kif15, Vps72, Extl2, Kdm1b, Agfg1,
Glra1, St8sia5, Syt3, Hpse2, Hivep3, Epm2aip1, Rbm5, Sostdc1, Pa2g4, Ncapd2, Kcnc3, Ripk4, Mroh5, Lpxn, Zfp738, Bcr, Lgi2, Prx, Zfp599, Tnpo3, Pls1, Mia2, Nras, Rnf2, Plaa,
Fam53c, Ftsj3, Opa3, Nt5dc3, Pnmt, Zfp777, 2200002D01Rik, Tigd3, Senp8, Acot6, Polr1c, Maip1, Hdac7, Tbc1d13, Gpr158, Duoxa2, Zfp583, Gabrd, Tnfrsf11a, Ngf, Rnf32, Ankrd29, Pcbd1, Gtf2h1, Clcnkb,
Plin2, Npy4r, Meis2, Pdf, Tuba1a, Ssh2, Pnpla1, Espn, Slc46a3, Dusp14, Shoc2, Mia3, Cnot10, Fam168b, Il17rd, Cth, Dock2, Efcab7, Topbp1, Rubcn, Pak1, Tespa1, Sec23ip, Sulf2, Mark4,
B4galt3, Parp8, Etnk1, Fgfr4, Ptgr2, Nop58, Stra6, Fmo5, Insr, Six5, Npm3, Tle3, Sipa1, Ranbp3, Pls3, Rabep1, Fos, Sh3bp2, Caap1, Acad11, Tmem65, Rpl17, Myog, U2af1, Mlf2,
Prkcz, Cops4, Yap1, P3h1, Osgin2, Tgs1, Synpo2l, Ctsd, Rgs5, Bmal1, Tusc2, Pfkfb2, Mlxip, Rbl2, Cep112, Vegfa, Zfp947, Hmx2, Hipk1, Hmgcl, Epc1, Gatad2b, Rap1gap, Cdc16, Palld,
Tapbp, Sntg1, Tufm, Fbxw17, Gmcl1, Prex1, Tcea1, Psma5, 4930544D05Rik, Nr4a1, Myo1e, Oscp1, Eif2d, Szt2, Ier5, Atg13, Cend1, Ctdsp2, Cntrob, Mettl28, Ube2l3, Wdr12, Nolc1, Ldhb, Sbk2,
Atp6v1f, Siglecg, Pex12, Krt79, Cenpu, Ndrg3, Itgb8, Snrnp48, Gip, Ldah, Zcchc14, Senp7, Plaat1, Pgd, Lrfn2, Acbd3, Supt16, Abcd3, Crispld2, Galt, Lrrc9, Cenps, Jarid2, Dennd1c, Lcmt2,
Dgcr8, Psmg2, Bcat2, L3mbtl1, Rela, Traf3ip3, Trrap, Dgka, Gpr146, Atf6b, Kcng1, Sftpd, Arfgap3, Slc35b3, Prpf38b, Cacnb1, Cnnm4, Homez, G2e3, Usp20, Zfp1003, Ube2s, Hbs1l, Rasgrp4, Hexim2,
Chordc1, Msh2, Lpcat1, Alad, Ndufa7, Noxa1, Slc39a13, Gla, Miga2, Pla2g5, Uqcc5, Rab13, Etnppl, Ttc19, Hey2, Pbx2, Nptn, Atrn, Snx16, Rnaseh2b, Clip3, Kif9, Angptl8, P2rx6, Nek8,
Gtpbp1, Sirt3, Slco3a1, Il17c, Plxnc1, Hoxc12, Setd1a, Fscn1, Eef1a2, Upp1, Cmtr2, Rnpepl1, Micall1, Cebpg, Tmem11, H2ac4, Hcfc2, Mthfr, Dzip1l, Sppl2b, Baiap2, Rhbdf2, Klhl28, Gm14393, Snta1,
Cggbp1, Grin2c, Rps27a, Dicer1, Vrk3, Rbm14, Kalrn, Mastl, Mydgf, Igkj5, Brf2, Rnf19a, Tmem141, Gata1, Ctc1, Pik3c2a, Apmap, Kdm4a, Socs5, H2bc22, Ift80, Spp1, Lipa, Rimkla, Kcnk5,
Lbhd1, Usp22, Slc19a2, Rab4a, Vwa1, Mdc1, Sycp2l, Glb1l, C1rb, Gpank1, Trpv6, Cplx3, Tafa5, Tbl2, Tmem54, Bpifb5, Ptprf, Otud5, Pofut1, Slc30a1, Ankrd13b, Slc7a14, Fbln1, Ddrgk1, Scamp5,
Sat2, Defb9, Dync1li1, Pcdhac2, Atad3a, Imp3, Cops9, Grm7, Pnma8b, Atp1b1, Casp8, Llph, Slc39a2, Ssu72, Cep19, Hps4, Cklf, Psmg1, Efcab11, Ccbe1, Pcdhgb7, Cracr2a, Agbl3, Clmp, Dyrk3,
Fem1a, Naprt, Marchf11, Agfg2, Acadm, Cdkal1, Snx6, Gm21985, Catsperg1, Copg1, Havcr2, Sik1, Stau1, Myrf, Abcb1b, Notch3, Ube2i, Frat2, Lhfpl4, Pgrmc1, Usf3, Acvr1b, Shc1, Hipk2, Arl6ip6,
Naa35, Lrrc1, Psmb4, Dcaf8, Gm6899, Ssr3, Med1, Gm49948, Cox7b, Padi4, Rfxank, Lrrk2, Dzip1, Tpd52, Gtf2e2, Hnrnpul1, Arl2, Coa7, Bicdl2, Epb41l1, Osbpl2, Lpcat4, Tbc1d25, Fbxo7, Stx4a,
Rgs18, Tap1, Rbm26, Scd2, Slc35e4, Mbd3, Zfp938, Pabpc1, Jazf1, Plagl1, Dnah2, Mtcl2, Clybl, Pabpc6, Eif4g1, Tmem184b, C1qbp, Ndufb9, Npl, Rarb, Aimp1, Wdr3, Hepacam2, Tcf12, Saysd1,
Ppp1r15a, Lpp, Bnipl, Pdgfra, Rpusd1, Utp11, Mtarc1, Hhex, Ap2a2, Qsox2, Rras, Afap1l1, Rabepk, Myo1h, Phyh, Gpcpd1, Prdx4, Zfr2, Rnf170, Klhl2, Cenpm, Abat, Ppfibp1, Brd10, Rab31,
Lcp2, Cks2, Lsm4, Serpinb9, Fmnl2, Rps6ka3, Zc3h18, Prr15l, Slc4a11, Spryd4, Ptp4a2, Dchs2, Nudt22, Jakmip3, Cxcl5, Klhdc4, Usp14, Lims2, Rsbn1l, Rpl13, Srgn, Ldlrap1, Marchf5, Trim13, Sntg2,
Rdh5, H2-T22, Zdhhc19, Vasn, Ccsap, Hlcs, Kdm4d, H2ac13, Cdca2, Tmem86a, Pcyt1a, Gm28051, Rtkn, Flrt3, Rad9a, Rac3, Neurod4, Ca12, Rubcnl, Mro, Ccdc136, Mtmr7, Cyria, Tnrc18, Dsp,
Eng, Wdr83, Hes1, Slc39a1, Smg8, Gm3625, Crip1, Ciroz, Ube2k, Fgf20, B3galt5, Rsl24d1, Coa8, Myl12a, Hoxc11, Slc35e1, Mapk14, Kdm5b, Ifnlr1, Syt8, 4933406P04Rik, Cmc1, Shf, Zfp322a, Misfa,
Mcm8, Mylpf, Serp1, Ythdf3, Dixdc1, Uaca, Ctcf, Gm9903, Sult2b1, Pcca, Lgr4, Isl1, Fzd6, Dvl2, Skic3, Zfp558, Gm15446, Apc, Cpne2, Flywch2, Galnt17, Dipk2a, Dnajc2, Trim14, Ppwd1,
Gzmb, Aktip, Foxred1, Pdcd4, Kirrel3, Gm28043, Top3a, Timp1, Ltb, Ccar2, Mrpl1, Susd4, Asap1, Cypt3, Fbxl15, Lhb, Nxn, Armcx1, Nrcam, Zdhhc3, Klhl11, Plk4, Creb3, Adgrg7, Gtf3c1,
Plbd1, Mecom, Gucy1a2, Dact3, Mettl6, Vamp3, Pcyox1, Myocd, Prmt3, Vwa5b1, Ptpn9, Thsd7b, Zc3hav1, E2f2, Acvr1c, Gm17472, 2210016L21Rik, Ttc9c, Tmem167b, Ankrd12, Sox15, Cyb5a, Gad2, Dapk3, Rundc3b,
Pcna, Tiparp, Gpaa1, Ngly1, Skida1, Gnptab, Ass1, Slc4a5, Fgfr2, Scrt2, Por, Mecr, Clpsl2, Mei4, Tubb4b, Mas1, Cgref1, Flt1, Hoatz, Kdelr2, Pcp4l1, Klf10, Stxbp5, Ubr7, Serpinb1a,
Fcsk, Hspa13, Dtx3l, Zfhx2, Hycc2, Styk1, Pygl, Gtf2a2, 4933415A04Rik, Atl1, Actl11, Nrl, Nphp1, Prr29, Prom2, Ank, Cacnb4, Prkcd, Slc25a36, Efr3b, Pear1, Eps15l1, Cd300e, Cerk, Steap4,
Or13f5, Spata6, Proz, Zfp764l1, Ap5z1, Zfp791, Kcnd3, Rps19, Ryr2, Timm13, D3Ertd751e, Gtpbp6, Rdh1, BC035044, Fundc2, Rasl12, Sugp2, Wasl, Rbm15, Mak16, Dazl, Ppp1r3e, Lsg1, Scml2, Rspo3,
Morn2, Polr3k, Sema3a, E4f1, Mog, Zfp37, 9430015G10Rik, Sqor, Igkv8-27, Ergic2, Gria2, Kif13b, Mesd, Zfp788, Ryr1, Hnrnpdl, Tnni3, Matn4, Rhoa, Cflar, Gpr132, H2-T13, L1td1, Rab5b, Snx25,
Rhbdd2, Trim7, Epas1, Peak1, Aida, Chac1, Slc18a2, Nrarp, Fam241a, Ciao2b, Mfrp, Kpna1, Ywhah, Ovol2, Il10, Tmem130, Amer2, Setmar, Armc1, Nuak2, Mtus1, Neurog1, Plxnb1, Zfyve16, Mocs3,
Actr2, Dennd4b, Fbxo21, Numb, Bckdhb, Clec10a, Col4a2, Slx4ip, Tekt3, Mis18a, Smarca4, Clgn, Apbb1, Ctsz, Ranbp10, Xpot, Trio, Fbxo30, Txlnb, Srd5a1, Ppfia1, Gpn2, Alx4, Chchd2, Nr2f2,
Trhde, Tpp2, Ceacam10, Rtn4rl2, Niban1, Ccl25, Csk, Slc25a28, Vps52, Gli3, Cdc42ep3, Sdf4, Prpf8, Xlr3c, D630044L22Rik, Etaa1, Rhno1, Ildr1, Uba52, Ptcra, Bhlha9, Map2, Pcmtd2, Mcam, Papolg,
Tex2, Camk2g, Fndc7, Reep6, Col8a1, Kcnj3, Emd, Rbm46, Gtf2b, Kif3b, Zfp365, Armc9, Eif2b3, Pabpc4l, Usp18, Pkig, Osr2, Xrcc1, Gm14401, Atf1, Atoh1, Actl6a, Npr2, Cldn10, Gm11042,
Hmgb2, Nkapl, Sema3e, Qars1, Cd84, Rab7, Acaa2, Dtd1, Cbarp, Nrbf2, Cdk11b, Ctse, Zkscan8, Coro2a, Tbc1d8b, Gpr135, Hgsnat, Kcnj16, Or12j3, Lrpprc, AU015836, Npffr1, Mylk3, Ptch1, Setdb2,
Kti12, Dph3, Cenpk, Pgbd1, Arhgap45, Nrn1l, Cfap97d1, Comtd1, Cfap251, Oas1c, Mroh7, Frat1, Cdo1, Slc1a2, Fam110a, Crabp1, Pals2, Fam181b, Abt1, Csgalnact2, Ints10, Bex3, Amotl1, Hoxd13, Nsun7,
Glis1, Gtf3c4, Atpsckmt, Tpm4, Exosc10, Gm6034, Nmrk2, Crtc3, Mkrn3, Pabpc1l, Inpp5a, Eif2a, Pes1, Rpusd2, Hilpda, Tlcd5, Phf7, Cdc14a, Pik3ca, Lypd2, Unc45b, Gabrr1, Ms4a19, Cldnd1, Slc44a4,
Mmp9, Akt1s1, Zfp948, Arl5b, Ntmt1, Tent5b, Tmem121, Commd6, Gstm1, Lacc1, Anapc13, Bdkrb2, Ndufa10, Tet1, Kdm1a, Tsga8, Dnajb12, Fgf15, Selenot, Cfap20, Rrp12, Ccz1, Fbll1, Ccdc186, Zfp874b,
Kremen1, Hscb, Lrrc34, Prkab1, Slc26a11, Oard1, Bid, Mvb12a, Pomp, Gata5, Sox10, Rec114, Gfus, Ipo4, Ribc1, Slc37a4, Mrpl41, Btaf1, Isy1, Sub1, Cpsf7, H2-Q7, Rbm41, Tnfaip1, Cpne3,
Faah, Grik5, Mtmr3, Eif4e, Gnao1, Paip2b, Fam90a1b, Rassf3, Wls, Irak1bp1, Inpp4a, Jun, Btg2, Cyp24a1, Nr1d2, Ca2, Gar1, Hpf1, Wnt9a, Smim22, Tcaf2, Cdk1, Eno2, Rnf17, Gm4791,
Hapln3, Rgs10, Rev3l, Vav1, Rbm27, Arhgef5, Rbx1, Mogat1, Sirt6, Smpd4, Setbp1, Abi1, Ripk3, Colec12, Cmc4, Cpsf3, Sgsh, Cbln1, Osm, Rassf7, Rsrc1, Ankrd50, Usp42, Kcnh6, Ptprj,
Lmf1, Adgrf3, Apol7a, Litaf, Gm26920, Ptprd, Golga5, Gm28778, Alkbh6, Xiap, Polr3b, Pou6f1, Akap7, Pdss2, Ydjc, Ciao3, Polr2i, Lhx6, Itgb3bp, Hs3st2, Sstr5, Mlycd, Ermp1, Dnm2, Faap100,
Ppp1ca, Myod1, Slc19a1, Rhebl1, Babam2, Rpl4, Adhfe1, Rfxap, Rom1, Irf2bp2, Smarcb1, Znrf3, Sox21, Tmem184c, Rab27a, Zswim1, Ccdc162, Pigs, Aox3, Cyp1a1, Tpm2, Akap1, Vti1b, Mff, Naf1,
Cimip2c, Hibadh, Aph1a, Eif3j1, Itgb1, Ankrd44, Cxcl1, Agpat2, Phf19, Gm3646, Cops7b, Wdr24, Nanos3, Xpo5, Hnrnpc, Rpl8, Stx11, Dse, Crim1, Aagab, Mgat4a, Nosip, Sned1, Pggt1b, Cirbp,
H2ac7, Dtx2, Usp47, Mafa, Mtss1, Zfp664, Atad1, Hnmt, Pigz, Farsa, Defb10, Ect2l, Ccn1, Nab2, Ddx1, Uhrf1, Ddit3, Gstp3, Klhl32, Smagp, Tmem140, Zfp423, Mrpl10, Slfn9, Rsph9,
Ctdp1, Sgca, Aspa, Gmnn, Spout1, Gm266, Borcs7, Slc35e3, Dnm1l, Nxt1, Kif2a, Uty, Batf3, Zfp263, Zfp385b, Myl7, Zyg11b, Pnldc1, Gal3st3, Gjb1, Irak1, Adgrl1, Aar2, Trp53bp2, Tspan14,
Zfp995, Pclo, AU018091, Mrpl14, Ccdc150, Pter, Drc10, Ttc5, Taf4b, Unkl, Helq, Rwdd2b, Cyld, Znfx1, Asah1, Nat8l, Hoxb7, Cda, Fam227b, Pard6g, Cdh6, Nudc, Gipr, Plekha4, Rhbdd3,
Tacc2, Cryzl2, Dlg3, Npm2, Ggn, Psme3ip1, Gm10190, Fblim1, Ckb, Slc7a8, Sult5a1, Snw1, Apobr, Ppic, Rgmb, Mettl15, Lipt2, Dcp1b, Acadvl, Atg5, Srp19, Prss38, Hmox2, Tmem266, Nt5c1a,
Emilin1, Synrg, Rpl36, Opa1, Nudt6, Cep68, Slc71a2, Rims1, Tuba8, Onecut1, Bbs9, B4galnt2, Hsd17b12, Cuta, Stac3, Micos10, Cd81, Spink4, Zfp426, Gcnt4, Nipbl, Nyap2, Gm20708, Smg1, Tln1,
Armc6, Snx27, Mnat1, Pdpr, Sp5, Pofut4, Crat, Cacna1g, Abca4, Dhx37, Ccdc157, Folr1, Zfp316, Vopp1, Clca3a2, Ebna1bp2, Gps1, Pacrgl, Dcaf11, Pcx, Srfbp1, Rbbp9, Eif2ak4, Wdfy1, Ptrh1,
Krtap5-5, Itpr2, Vwa3b, Arpc5, Hdac6, Enpp3, Kif16b, Trpa1, Pak4, Tnp2, Tmbim6, Tex15, Ncoa4, Rab20, Mlxipl, Rgs20, Abcd2, Sfrp1, Ppp3r1, Ubox5, Traf2, Hrh3, Map1a, Pnn, Epn2,
Fam89a, Prss2, Utp18, Prdx2, Kcnmb3, Gm5134, Foxg1, Ccdc12, Glb1l2, Tuba1b, Hp1bp3, St6galnac5, Ighv8-2, Eif3g, Fancg, Larp6, Got2, Thtpa, Tmem201, Zfp386, Pfkl, Tcp11x2, Pwwp2a, Dlat, Nbas,
Gal3st1, Slc25a23, Ddah2, C1qtnf1, Rasa3, Morn4, Fbxo11, Lrrc45, Hs6st3, Pdhb, Wdr59, Kif22, Mark3, Smim13, Krt6a, Rnf208, Klhl15, Zfp85, Irx2, Tvp23a, Ttc16, Ankrd27, Syngr2, Wfs1, Scg5,
Map3k8, Gm10203, Spock3, Smoc2, Akap8, Ttc39c, Avl9, Cenpa, Podxl, Get3, Ncmap, Pdzd11, Nbr1, Rasgef1b, Pomk, Get4, Phldb1, Omp, Kcns2, Ano9, Yif1a, Sdccag8, Gadd45g, Akt1, Ap5m1,
Cmtm7, Lin9, Aven, Pnpla7, Inha, Klk1, Ston2, Mon1a, Tada2a, Rfx6, Gm3604, Foxm1, Neurl1a, Zfp91, Myo7a, Sncb, Mrpl17, Ptpn23, Ccdc69, Wnt5a, Sucla2, St6gal2, Cldn13, Map3k4, Lmf2,
Lamtor4, Gga2, Cnbp, Eloc, Rbp2, Mreg, Sort1, Cpa5, Mylk, Suv39h2, Ppid, Ppp1r7, Slc23a2, Slc1a4, Gm10384, Cryzl1, Cep131, Herc4, Rybp, Zbtb7c, Cox6a2, Eml3, Fam3c, Unc5cl, Atp6ap2,
Rnf113a1, Nphs2, Lgals12, Sft2d2, Ikzf5, Chd9, Tsr1, Zfp277, Spsb4, 3425401B19Rik, Copz1, Slc22a15, Smim45, Nrtn, Pak2, Ccdc122, Spag8, Psma3, Cnnm1, Ankrd28, Fam227a, Slco2a1, Gimap1, Vangl2, Pop1,
Pigb, Tlx2, Lrp4, Rpa1, Gm2897, Dhrs11, Lrrc32, Dcun1d5, Ano7, Ccp110, Amdhd2, Smap1, Tmem259, Nfkbie, Apeh, Slpi, Prkci, Grin2d, Ptafr, Ddx20, Prkdc, Cdca7, Tff1, Cd180, Tmem14a,
Prkg1, Crocc, Srgap1, Dmd, Panx2, Kbtbd11, Tenm4, Sec31a, Mypop, Igsf1, Nacc2, Sec14l2, Fktn, Ankle1, Neu2, Skil, Ppil4, Nek6, Chdh, Nipal1, Zswim6, Trpm2, Ltbr, Rrad, Ddt,
Mthfd1l, Cnep1r1, Septin2, Shisa2, Scn1b, Pycr1, Farp1, Ak9, Crk, 4933428G20Rik, Gpm6b, Mdfi, Shank3, Tmub2, Misp, Bcl9l, Pms2, Agap3, Spag7, Rras2, Ccdc15, Clec16a, Scgn, Tmem120a, Socs7,
Gm8237, Nudt5, Fgf18, Aldh4a1, Calhm3, Trim16, Rcbtb2, Spesp1, Cpne8, Ccdc68, Muc4, Gm14418, Htr5a, Nup85, Ppp1r14c, Kcna2, Nr2c1, Il10rb, Swt1, Cyb5r1, Wbp4, Fam114a2, Tfap2b, Asap2, Tmem229b,
Gad1, Zc3h8, Mrpl23, Tmem143, Dcbld2, Cdx2, Zfp641, Nek3, Ppme1, Tspyl5, Coa5, Ky, Wnt7b, Mrpl48, Polh, Serinc2, Psmc5, Col9a3, Plxnb2, Adamts20, Gtf3c3, Efna4, Cdc45, Megf9, Rrs1,
Cobll1, Aspm, Garnl3, M1ap, Emsy, Xpo4, Rgs9bp, Lgals3, Psrc1, Bmp1, Flnb, Mapk4, Ash2l, Shisa8, Fntb, Dock8, Rapgef6, Socs4, Rps9, Utp6, Ptch2, Tmx4, Tafa3, Ankrd23, Cfp,
Atxn2l, Wars1, Arl8b, Pycr3, Cluh, Trpc4ap, Arhgap29, Nprl2, Cyb5r4, Itpripl1, Pomgnt2, Rps3a1, Zfp956, Gnb4, Ssrp1, Ccn2, Necap2, Foxp4, Nphs1, 2310061I04Rik, Fstl1, Ltb4r1, Susd3, Kcnn4, Vamp8,
Cpsf4, Igfn1, Gtf2f1, Sorbs1, Flcn, Appbp2, Eif4enif1, Pigq, Sc5d, H2bc14, Sf3b2, Cfap57, Srrm4, Clcn4, Wwc2, Ropn1, Trim59, Dennd6a, Tctn3, Cela2a, Slc9a1, Psd2, Tmem107, Otud7a, Cog6,
Pvalb, Tex101, Utp20, Strada, Cog5, Gabarap, Oprm1, Serf1, Usp9x, Naip6, Mknk2, Yes1, Plekha6, Ifitm7, Khdc4, Pheta2, Scrt1, Ggct, Dus4l, Rnf139, Ei24, Ccdc59, Baz2b, Tfap2e, Ptprt,
Irf1, Coq8a, St3gal6, Tanc2, Ncbp2, Dhrs1, Ipo11, Ppig, Cym, Tmem222, Aldh7a1, Pdia6, Zc3h4, Sft2d1, Adam2, Tmem150c, Synpo, Tcf21, E130208F15Rik, Lzts1, Rasgef1a, Terf1, Atp8b5, Cct5, Map3k2,
Chrna7, Kmt2a, Kcns1, Piezo1, Coro1a, Relb, Ccdc102a, Ralgapb, Lyg2, Lvrn, Rasgrf1, Shroom3, Casz1, Pilra, Acsbg1, Eef2, Cdc42, Tlr2, Fam162a, Tmem79, Cplx1, Dnajb6, Angpt2, Arih1, Helb,
Arfip2, Med8, Gid8, Rictor, Plpp3, Prkca, 5730522E02Rik, Ankzf1, Dlx4, 1500011B03Rik, Bms1, Tcerg1l, Banf1, A630095N17Rik, Med13l, Arfgef1, Dnajc25, Ttbk2, Fndc10, Insig1, Hnrnpd, Nagpa, Gm9958, Prtn3, Rasef,
Ppm1g, Trit1, Kiss1, En1, Ppp1r12a, Exoc5, Epha7, Cbx2, Gpr137c, Rnps1, Marchf8, Pafah1b2, Gstcd, Cul1, Kif12, 2900092C05Rik, Aldh16a1, Spata18, Gspt2, Cdc20b, Sgms1, Mrps21, Rrm2, Palm3, Phlda3,
Gtsf1, Spcs3, Dkk1, Tmc4, Pwwp3b, Prrt4, Rabl6, Oacyl, Otud7b, 4930583I09Rik, Eif3i, Cdin1, Xbp1, Efhd1, Mdga1, Tm2d1, Txndc11, Kif1a, Dhrs9, Maskbp3, Slc12a6, Dhh, Tnfaip8l1, Rer1, Fbxw9,
Spsb2, Camk2n1, Inhbb, Cox6b2, Mnx1, Arhgef37, Ndufa5, Aurkaip1, Rbm12b1, Cdc14b, Orai3, Arnt, Ptpn1, Fbxl12, Mpp7, Mtfp1, Cops6, Disp1, Sh2d4b, Blcap, Lgmn, Slc22a12, Tm2d2, Clca3a1, Mkrn2,
Clstn1, Hoxa6, Trim62, Pcdhga9, Usp24, Cxadr, Wdr25, Grn, Mrps6, Atpaf1, Tmem88, Ankrd34a, Nek9, Adra1d, Gucd1, Cdh12, Wdr1, Fam178b, Id4, Pheta1, Sccpdh, Igkj4, Ppp1r36dn, Il17d, Spns3,
Plec, Mcoln3, Gcc1, Eef1akmt3, Cyb5d1, Bcap29, Thumpd2, Chchd6, Fam221b, Krr1, Cpeb1, Thap11, Ankrd52, Yars2, Moap1, Arhgap42, Adamts7, Tesc, Ehmt2, Daam1, Pecam1, Irak4, Specc1l, Iqce, Parp2,
Cep295, Xpo6, Ralgapa1, Nisch, Nicn1, Ugp2, Egln2, Fmr1, Zfp663, L1cam, Mfsd8, Zcchc12, Sobp, Rilpl2, Erich3, Npepps, Aasdhppt, Jsrp1, Nfkbia, Avpr1b, Timm8a2, Tex19.1, Eny2, Endog, Pafah2,
Zfp2, Rptor, Zfp944, Adgre5, Gpr137b, Itpripl2, Mapkap1, Rpn1, Chmp6, Pnkp, Alkbh7, Anp32a, Prodh2, Tmem51, Emp1, Rab3b, Timm10b, Gatm, Zfp296, Gda, Cxcl11, Pcbp3, Tmem255a, Lrrc8a, Csnk1a1,
Mcc, Srms, Usp2, Myh6, Sarnp, Six6, Gm20521, Ano10, Msx1, Aebp2, Zcchc24, Atg101, Wdhd1, Pced1a, Btbd16, Prdm15, Fgd6, Cdk5r2, Eaf2, Agpat5, Marchf7, Vangl1, Nop56, Akap17b, Scg3,
Plaat3, Nup188, Parp9, Map9, Ttll12, Ddi2, 3830403N18Rik, Klf15, Nfic, Prcd, Ncam2, Rpl29, Gne, Tcte2, Mcpt2, Mbtps2, Ddx24, Atp8a2, Ptges3, Mib1, Ap3b2, Polr3a, Igkj3, Mtx3, Smtn,
Akt3, Pdpn, Tgm3, Nxf7, Fbxo32, Abcd1, Lrig2, Cptp, Ndufaf3, Pon3, Clasrp, Ssh3, Ipo5, Cxcl3, Cdc20, Ubxn6, Zfp704, 2010109A12Rik, Miox, Rbbp7, Trappc2l, Cd1d1, F2, Gng13, Lysmd1,
Slc16a4, Ttc13, Itsn2, Wdr47, Zfp7, Txlna, Snx8, Eipr1, Ehd4, Set, Glud1, Rere, Ptprb, Plk3, Tbc1d31, Cpne4, Cd19, Ccr7, Ankrd55, Rps6kb2, Wdr55, Sco2, 2410137M14Rik, Tbl3, Iglc2,
Gng11, Derl2, Pdcd6ip, Esr1, Has2, Mindy2, Glrb, Stx7, Ube2j2, Col6a2, Dpp9, Mmut, Gabbr1, Edc3, Nemf, Dusp18, Pstpip1, Npy2r, St6galnac2, Ttyh2, Ppp2r1b, Vps50, Krtdap, Psmg4, Fosl2,
Cdca8, Acsf3, Kifc2, Klhl4, Otud1, Lrrc24, Fli1, Arhgap26, Mrpl33, Celf4, Slc11a1, Rpl39, Ulk3, Ift38, Rassf4, Trim35, Dars2, Gm10428, Traf1, Nyap1, Sbno2, Nfs1, Carnmt1, Sox13, Carm1,
Ubxn8, Tmbim1, Mustn1, Lypla2, Thoc1, Thada, C1galt1, Fbn2, Dusp1, Sms, Smim19, Hps5, Galk1, Pold3, Igsf8, Prdm13, Slc6a5, Mgat1, Zc3h12c, Rcbtb1, Cep170b, Msx3, Cntfr, Zfp69, Phf21b,
Ccdc85a, Slc35a1, Hspa5, Carmil3, Tprkb, Galnt16, Cct4, Rsad1, Syt6, Sycp2, Pgap2, Spred1, Slc35f3, Ubr1, Jph3, Hyls1, Tdh, Rmnd5a, Abcb9, Sla, Ildr2, Mrpl51, Alg12, Vip, Chrdl1,
Vpreb1a, Sgip1, Chm, AU041133, Pole2, Gng5, Adipor2, Tas1r1, Cops3, Slc7a2, Hdac9, Vcl, Psmc2, Kdf1, Slc5a11, Cntln, Tmem63a, Gm9949, Poc5, Phyhd1, Arl3, Sav1, Prkag2, Larp4, Snap91,
Zfp865, Trp53bp1, Fam169b, Clptm1l, Ing3, Herc3, Gbf1, Acad8, Zfp750, Abca3, Col19a1, Atp11c, Klk1b26, Plcd4, Twf2, Rnf5, E2f7, Armc2, Traip, Patj, Mtg1, Cpe, Cables2, Ppp4r1, Slc9b2,
Cd96, Abi3, Fbxl18, Prelid3a, Lrrc57, Pdxdc1, Hccs, St6gal1, Fam91a1, Dda1, Rcor2, Tsacc, Gm5464, Sh3bgr, Dact1, Elavl2, Kctd5, Cblc, Igsf11, Zfp94, Filip1, Slc13a2, Taf1b, Apcs, Rgs19,
Cenpo, Parp11, Large2, Txndc2, Cops5, Poglut1, Gsdma, Fam187b, Gm2174, Tmem258, Dock7, Ppp1r3g, Lhfpl7, Tnrc6a, Slc29a2, Zfp787, Tsc2, Map3k12, Hus1b, Scnn1b, Commd3, Sertad4, Stxbp6, Cfap300, Mapkapk5,
Bpifa3, Rpl37a, Ccdc192, Mplkip, Scrn2, Pdzk1, Gm10699, Mtmr2, Hspa12b, Klhl12, Ovol1, Esco2, Dnlz, Ufsp2, Nop9, Slc25a14, Atf3, Trmt2a, Ksr2, Tulp1, Cep85l, Cenpx, Fabp5, Rnf135, Ddx54,
D430019H16Rik, Pou3f3, Fuom, Pom121, Wdr62, Aldh3b1, Cbfb, Timp3, Tmem167, Pdlim5, Kctd18, Stac, Zfp329, Pex11a, Xirp1, Slc60a2c, Tgm1, Otoa, Arhgef18, Map7d3, Foxd1, Tlr3, Atp5mc1, Dapk1, Tada3,
Fzd2, Ift25, Tmem198b, Adgrg1, Tshz1, Amacr, Ubr4, Ndufb7, Lcmt1, Gucy1b1, Tnk2, Scyl2, Lrch4, Plch2, Pkib, Dnajc16, D930048N14Rik, Zfp46, Spata3, Naa16, Nsa2, Trim30d, Homer2, Fads1, Rhoj,
Tmem127, Arhgap17, Maml1, Arpc4, Anp32b, Psd, Tob1, Pitpnm2, Fam124b, Homer3, Rreb1, Braf, Slc30a5, Kpna6, Them7, Klhl17, Alox15, Sfswap, Sergef, Dnajb14, Popdc3, Foxq1, Slc9a4, Ror2, Vsig10,
Ifi27, Zbtb1, Eci1, Asb1, Mterf4, Hoxb4, Itgax, Csnk1g3, Adra2b, Bend7, Tmbim4, Csn3, Ikbkb, Timm8a1, Slc20a1, Hsh2d, Fbxl3, Zbtb40, Ttll4, Tmem94, Senp1, Rspo1, Med14, Abca5, Sun2,
Tigd2, St13, C3ar1, Nadk2, H2ac10, Fubp3, Phactr2, Ago1, Hoxc9, Cbfa2t3, Itch, Spc24, Rnf181, Lemd2, Ubtd2, Atp10d, Ppp1r2, Creld2, Arl4a, Cbx5, Tmem69, Etf1, Rcsd1, Lipe, Fbp1,
Kirrel1, Trappc8, Cenpn, Golt1b, Ppie, Cdh26, Chac2, Ftsj1, Rpl24, Donson, Gprasp3, Cdh2, Ahctf1, Adprs, Mfhas1, Bltp3a, Frmd8, Eif1, Fbxw10, Marcksl1, Arhgap15, Akap10, Arih2, Otop3, Pigf,
Nfxl1, Hoxc10, Sgpl1, Nphp3, Gab3, Cd200r4, 4930519P11Rik, Taf10, Rgs12, Tmem243, Bltp3b, Frmd6, Ssna1, Eml4, Pih1d1, Tasp1, Cmss1, Gtf2ird1, Slc35h1, Uvssa, Fdxacb1, Cpped1, Sfrp4, Phactr4, Eid2,
Sbf1, Prps1l3, Cmpk1, Spata4, Edem1, Mrpl12, Lat, Ric8b, Slc12a2, Mpzl3, Lrrc14, Exd2, Rasgrp2, Wdr73, Clic5, Gramd1a, Gtf2ird2, Ust, Prr23a3, Rpl37, Syt2, Ptrh2, Mink1, Cd55, Myo10,
Glt8d2, Shcbp1l, Gm26620, Pld4, Ttpa, Ttc17, Nnmt, Alkbh5, Tbc1d22a, Parp3, Itpk1, Nipsnap2, Tmem64, Gpr65, Ppp1r35, Pla2g4a, Dusp19, Tgfbr1, Eddm13, Ppp1r10, Cpeb4, Ccnt1, Zcchc4, Syap1, Suv39h1,
Tpbgl, Ip6k1, Ubald2, Tor1b, Nkain1, Aurkc, Rbm22, Mxra7, Lsm3, Smpd3, Cdc42ep1, Musk, Stmn1, Cd55b, Zfp942, Six4, Eme2, Gck, Jmjd7, Atp5pd, Plxna2, Pxdc1, Utp3, Gm28036, Pgf,
Sez6l, Tmc3, B4galt4, Tnks2, Polr2f, Phf6, Polr2l, Wdr76, Gosr1, Oas1g, Fam149a, Zscan20, Hist1h2ap, BC048679, Stk32b, Rfwd3, Phyhipl, Ptpn7, Prkd3, Rac1, Mrpl24, Lsm14a, Focad, Dnaaf19, CN725425,
Ppm1l, Gle1, Tex14, Rpl9, Tmem145, Rnft1, Rims3, Mndal, Sympk, Cyp11a1, Cngb1, Pdp1, Rimklb, Ppia, Slc25a29, Bdnf, Lgals8, Gatd3a, Acot8, Knstrn, Trmt6, Prkaa2, Arpc3, Cct6b, Catspere2,
Cpsf6, Trdv2-2, Whrn, Timmdc1, Lhx8, Dkk3, Rbm44, Ppp2r5a, Nom1, Slc22a7, Far2, Shc4, Rexo1, Tirap, Slc38a12, Hsd17b4, Zrsr2, Ddc, Crls1, Rhou, Taf6l, Phkg1, Ndufa2, Ogfod1, Zfp507,
Wdsub1, Tmem175, Psen1, Crnkl1, Disp3, Fam3b, Vmn2r24, Nr6a1, Btk, Gstm7, Bcl7a, Qpctl, Got1, Septin14, Rorb, Pcgf3, Olig1, Sstr1, Terb2, Sp2, Stambp, Krt83, Zfp784, Lrrn4, Abitram,
Glce, Alg3, Tex13b, Grid2ip, Ctbp1, Slc35d3, Phospho2, Col2a1, Brca2, Eef1akmt4, Zfp867, Ap2a1, Iah1, Slc66a1, Adnp2, Ivd, Gdpd1, Cbx7, Ankrd9, Zfp64, Pxmp2, Ddx23, Plppr2, Gnb3, Ss18l1,
Scube2, Tmem63b, Src, Gm21969, Lrrc8c, Nod1, Polr3e, Capn10, Kank4, Psme4, Zfp598, Crhbp, Dnase1l3, Rragd, Nav1, Polr3f, Mgat4c, Accs, Zfp566, Nol12, Junb, Eml5, Pusl1, Efna5, BC035947,
Uchl5, Ccng1, Strip1, Bag4, Ecscr, Dlg5, Myo1c, Mxd1, Ufsp1, Vit, Nat2, Acap1, Hspa9, Tbx4, Fscn2, Scly, Nt5c, Chd2, Tpcn2, Pitx1, Supt4a, Dynlt5, Carmil1, Ctsb, Igkv11-125,
Erich6, 6430548M08Rik, Meis3, Usp31, Camk1d, Plod2, Zfp612, Birc7, Lrrc66, Dock10, 1700018B08Rik, Prc1, Entpd8, Tmem106c, 9430069I07Rik, Dnajc22, Cib2, Sgcd, Ptbp1, Elac2, Ankrd42, Ppp1r16b, Slc16a11, Zfp688, Zbtb10,
Rasgrp3, Fst, Krcc1, Rabgap1, Gpsm2, Cyp39a1, Dsg2, Spdya, Mical3, Dipk1c, Mtor, Zfp846, Ap4b1, E2f4, Scml4, Etfa, Peg10, Fignl1, Lrrc4, Strip2, Gramd1b, Sema4f, Ctsw, Mbp, Sik3,
Matr3, Sfr1, Bivm, Mrgpra9, Mical2, Tbk1, Atraid, Vwa3a, Eef1d, Stpg4, Ralb, Cep83, Elp2, Bcl2l15, Slc35d1, Mettl14, Wdr48, Sv2c, AU040320, Soat2, Zfp580, Cibar2, Osgin1, Fbxo46, Tvp23b,
Slc26a9, Gkap1, Dffb, Spred2, Clk3, Cask, Ckap2, Psors1c2, Prr15, Retreg2, Klrb1c, Nme4, Pld6, Fdx1, Kcnj4, Trp53rka, Rpl11, Pias4, Bub3, Med30, Mrps5, Pno1, Snn, Ccdc181, Cdk5rap1,
Asnsd1, Golgb1, Sirt7, Gys1, Fkbp2, Cactin, Grhl3, Krtap10-29, Heatr6, Glp2r, Bri3bp, Lnpk, Cd276, Psmd5, Zfp597, Snapc4, Rnf166, Fgd4, Lsmem1, Fastkd1, Kif1b, Aurkb, Lsm1, Adrb3, Mrpl57,
C2cd3, Wnt8a, Hnrnph1, Syk, Ormdl1, Agtr1b, Pip5kl1, Ly6e, Baiap2l1, Nup210, Zdhhc12, Zscan10, Tti2, Lipt1, Scel, Cysrt1, Rps29, Slc22a5, Alox12b, Scn7a, Robo2, Igsf10, Pla1a, Phactr1, Klhl29,
Tor1a, Gdf10, Tnfaip8, Spag5, Lonrf2, Npdc1, Ppard, Grb10, Tecpr1, Sf3b4, Drosha, Limch1, Nudcd3, Exosc7, Fchsd2, Siral2, Nars1, Apoa1, Ntf5, Sh2d5, Coa3, Pold2, Trappc14, Tmem221, Olfm1,
Etv2, Cand1, Commd1, Dyrk1b, 3300002I08Rik, Tigit, Ppp2r2b, Tspyl2, Tk1, Ttyh3, Lefty2, Tox2, Rap1gds1, Lmo2, 9030612E09Rik, Rnf6, Cacng7, Pebp1, Zfpl1, Ube2ql1, Emp3, Dynlrb2, Pyurf, Rnf207, Ins2,
Chad, Trak2, Klf4, Foxf2, Atrnl1, Milr1, Aptx, Rttn, Hmcn2, Zfp820, Zfp710, Apoh, Dmrt2, Six2, Palmd, Fam120c, Krabd3, Myt1l, Eda, Lrrc36, Pcdha6, Pde6d, Gabra1, Gabrg1, Zbtb32,
Slc35a3, Pkd1, Abhd10, Colgalt2, Podxl2, H2ac23, Idh2, Trim9, Atp6v1g1, Nol7, Zfp114, Fbxo34, Tex13c2, Igsf21, Trim37, Wfdc2, Mrps28, Cep250, Hsbp1, Mtrex, Adad1, Frem1, Gpbar1, Atoh7, Gja5,
Cryge, Ift81, Mospd2, Usp3, Tbp, Fbxl22, Lyst, Ppp2r3d, Smu1, Plppr3, Cyp4x1, Xpnpep3, Sh3yl1, Tsga10ip, Gak, Ramp2, Prlr, Prorp, Tnfrsf26, Ctns, Fam229a, Fubp1, Acads, Cox5b-ps, Btd,
Cnn2, Gm6871, Slc25a39, Nhs, Smc2, Galm, Sbno1, Eef1g, Stxbp5l, Plekha8, Ankfy1, Mapk9, Ap1s3, Dnaja3, Magi1, Srrm1, Rgma, Apobec2, Atpaf2, Lnx1, Dimt1, Tcp11, Lpin2, Nox1, Trim44,
Mblac2, Pgam2, Rabgef1, Arfgef2, Pals1, H2bc27, Uchl1, Vamp5, Il12b, Nucb1, Prkacb, Fam72a, P2ry6, Mtfmt, Polq, Trmt11, Pramel1, Unk, D930020B18Rik, Trmt10a, Ccdc80, Pdp2, Arhgdia, Gins1, Rbpms,
Mcoln2, Tunar, Sec14l1, Catsperd, Dnhd1, Mpzl2, Cnot11, Pik3c3, Recql4, Ctnna1, Rars2, Stard4, Mst1r, Lars1, Spats2l, Fa2h, Rpl23, N4bp2, Klhl42, Glipr1l1, Pdlim4, Clk1, Scn3b, Igf2bp2, Mycbp2
